GO term: apolipoprotein B mRNA editing enzyme complex
Species: Homo sapiens
Database: Gene Ontology annotations
Description: Protein complex that mediates editing of the mRNA encoding apolipoprotein B; catalyzes the deamination of C to U (residue 6666 in the human mRNA). Contains a catalytic subunit, APOBEC-1, and other proteins (e.g. human ASP; rat ASP and KSRP).
Identifier: GO:0030895
Synonyms: apoB mRNA editing enzyme complex; APOBEC
Parent terms: is a mRNA editing complex; is a nuclear protein-containing complex
Aspect: cellular component
Evidence codes: IDA direct assay; IEA electronic annotation; TAS traceable author statement

Genes annotated directly (6):
- A1CF (APOBEC1 complementation factor): part of, IDA PMID:10781591; IDA PMID:24916387; IEA
- APOBEC1 (apolipoprotein B mRNA editing enzyme catalytic subunit 1): part of, IDA PMID:24916387
- APOBEC3F (apolipoprotein B mRNA editing enzyme catalytic subunit 3F): part of, TAS PMID:17121840
- APOBEC3G (apolipoprotein B mRNA editing enzyme catalytic subunit 3G): part of, TAS PMID:17121840
- RBM46 (RNA binding motif protein 46): part of, IEA
- RBM47 (RNA binding motif protein 47): part of, IDA PMID:24916387; IEA
